Set: fatp4
Species: Homo sapiens
Database: Harmonizome dataset GeneRIF Biological Term Annotations
Set type: biological term
Association: gene-biological term associations from literature-supported statements describing functions of genes
Measurement: association by literature curation

Genes (8):
ACSL1, ACSL3, CD36, FABP4, NIPAL4, SLC27A2, SLC27A4, TGM1
